Gipc1
Mus musculus, miEAA, miRTarBase mature

microRNAs (5):
mmu-miR-363-5p, mmu-miR-3089-5p, mmu-miR-1195, mmu-miR-804, mmu-miR-5135
